phosphatidylinositol 3-kinase regulatory subunit binding
Canis lupus familiaris, Gene Ontology annotations

Binding to a regulatory subunit of phosphatidylinositol 3-kinase. The regulatory subunit associates with the catalytic subunit to regulate both its activity and subcellular location.

Identifier: GO:0036312
Synonyms: PI3K regulatory subunit binding
Parent terms: is a phosphatidylinositol 3-kinase binding
Aspect: molecular function
Evidence codes: IBA biological aspect of ancestor; IEA electronic annotation

Genes annotated directly (2):
- PIK3AP1 (phosphoinositide-3-kinase adaptor protein 1): enables, IBA; IEA
- PTPN13 (protein tyrosine phosphatase non-receptor type 13): enables, IBA; IEA

Genes annotated directly: enables, IEA (5):
FBXL2, CD2AP, SACK1A, PIK3R2, SACK1B
